# protein-containing complex assembly

Organism: Candida tropicalis MYA-3404
Source: Gene Ontology annotations
Aspect: biological process
Evidence codes: IEA electronic annotation

The aggregation, arrangement and bonding together of a set of macromolecules to form a protein-containing complex.

Genes annotated directly (1):
- SAM51 (Sam51p): acts upstream of or within, IEA

Further genes annotated to more specific terms (50):
- ARC19 (Arc19p)
- CDC10 (septin)
- CDC11 (septin)
- CDC12 (septin)
- CSE4 (centromeric DNA-binding histone H3-like protein)
- CTRG_00088 (uncharacterized protein)
- CTRG_00119 (H(+)-transporting V0 sector ATPase subunit d)
- CTRG_00139 (uncharacterized protein)
- CTRG_00441 (uncharacterized protein)
- CTRG_00516 (uncharacterized protein)
- CTRG_00635 (uncharacterized protein)
- CTRG_00669 (uncharacterized protein)
- CTRG_01873 (uncharacterized protein)
- CTRG_02083 (uncharacterized protein)
- CTRG_02136 (uncharacterized protein)
- CTRG_02434 (RSC chromatin remodeling complex ATPase subunit)
- CTRG_03104 (uncharacterized protein)
- CTRG_03255 (uncharacterized protein)
- CTRG_03713 (uncharacterized protein)
- CTRG_04640 (ATP synthase complex assembly protein)
- CTRG_04739 (uncharacterized protein)
- CTRG_05105 (uncharacterized protein)
- CTRG_05367 (uncharacterized protein)
- CTRG_05711 (uncharacterized protein)
- CTRG_05899 (uncharacterized protein)
- CYC3 (holocytochrome c synthase)
- GIN4 (protein kinase)
- HHF1 (histone)
- HHF22 (histone)
- HHT1 (Hht1p)
- HHT2 (histone)
- HHT21 (Hht21p)
- HTA1 (Hta1p)
- HTA2 (histone H2A)
- HTA3 (histone H2AZ)
- HTB1 (histone H2B)
- MCM2 (MCM DNA helicase complex subunit)
- NAP1 (histone chaperone)
- NUO1 (Nuo1p)
- NUO2 (Nuo2p)
- ORC4 (origin recognition complex subunit 4)
- SCO1 (Cu-binding protein)
- SEC65 (RNA-binding signal recognition particle subunit)
- SGO1 (Sgo1p)
- SPC98 (Spc98p)
- TUB1 (alpha-tubulin)
- TUB2 (beta-1 tubulin)
- TUB4 (gamma-tubulin)
- VPH2 (Vph2p)
- WAL1 (actin-binding protein)

Identifier: GO:0065003
Synonyms: cellular protein complex assembly
Parent terms: is a cellular component assembly; is a protein-containing complex organization
Child terms with annotated genes: septin ring assembly (4); SRP-dependent cotranslational protein targeting to membrane, signal sequence recognition (1); tubulin complex assembly (1); NADH dehydrogenase complex assembly (3); cytochrome complex assembly (7); protein-RNA complex assembly (1); mitochondrial respiratory chain complex assembly (4); clathrin coat assembly (1); protein polymerization (9); protein complex oligomerization (1); kinetochore assembly (5); protein-DNA complex assembly (13); proton-transporting two-sector ATPase complex assembly (4)
